# cellular response to nitrogen starvation

Organism: Bos taurus
Source: Gene Ontology annotations
Aspect: biological process
Evidence codes: IBA biological aspect of ancestor

Any process that results in a change in state or activity of a cell (in terms of movement, secretion, enzyme production, gene expression, etc.) as a result of deprivation of nitrogen.

Genes annotated directly: involved in, IBA (9):
- ATG5 (autophagy related 5)
- ATG7 (autophagy related 7)
- BECN1 (beclin 1)
- BECN2 (beclin 2)
- GABARAP (GABA type A receptor-associated protein)
- GABARAPL1 (GABA type A receptor associated protein like 1)
- GABARAPL2 (GABA type A receptor associated protein like 2)
- MAP1LC3A (microtubule associated protein 1 light chain 3 alpha)
- MAP1LC3B (microtubule associated protein 1 light chain 3 beta)

Identifier: GO:0006995
Parent terms: is a cellular response to starvation; is a cellular response to nitrogen levels
